# combined oxidative phosphorylation deficiency 30

Organism: Mus musculus
Source: Alliance of Genome Resources disease annotations
Evidence codes: IEA electronic annotation

A combined oxidative phosphorylation deficiency that has material basis in homozygous or compound heterozygous mutation in the TRMT10C gene on chromosome 3q12.3.

Associated genes (1):
- Trmt10c (tRNA methyltransferase 10C, mitochondrial RNase P subunit): implicated via orthology, IEA based on TRMT10C (Hsa), rswl (Dme)

Identifier: DOID:0111471
Synonyms: COMBINED OXIDATIVE PHOSPHORYLATION DEFECT TYPE 30; COXPD30; TRMT10C-RELATED CONDITION
Parent terms: is a autosomal recessive disease; is a combined oxidative phosphorylation deficiency
